ZNF544 (Homo sapiens): relations recorded in curated interaction databases

ZNF544 interacts with CENPB (IntAct/BioGRID) [PMID 28514442, 33961781]; CUL3 (BioGRID) [PMID 35563538]; DDX39A (BioGRID) [PMID 32393512]; GLRX3 (IntAct/BioGRID) [PMID 25416956]; GNPAT (IntAct/BioGRID) [PMID 28514442, 33961781]; HNRNPL (BioGRID) [PMID 28611215]; HSPA8 (IntAct/BioGRID) [PMID 30021884]; MAP3K20 (IntAct/BioGRID) [PMID 28514442, 33961781]; MAX (BIND) [PMID 12808131]; MOV10 (BioGRID) [PMID 22658674]; MYC (BIND) [PMID 12808131]; NDEL1 (IntAct/BioGRID) [PMID 25416956, 31413325, 31515488]; NXF1 (BioGRID) [PMID 22658674]; RABIF (IntAct/BioGRID) [PMID 21516116]; SHMT2 (BioGRID) [PMID 22658674]; TAF1 (BIND) [PMID 12808131]; TRAF2 (IntAct/BioGRID) [PMID 25416956, 31515488]; TRIM28 (BioGRID) [PMID 33961781]; TSGA10 (IntAct/BioGRID) [PMID 25416956].